# presynaptic active zone organization

Organism: Mus musculus
Source: Gene Ontology annotations
Aspect: biological process
Evidence codes: IEA electronic annotation; ISO sequence orthology

A process that results in the assembly, arrangement of constituent parts, or disassembly of a presynaptic active zone.

Genes annotated directly (3):
- Bsn (bassoon): involved in, IEA
- Cast (calpastatin): involved in, ISO
- Pclo (piccolo (presynaptic cytomatrix protein)): involved in, IEA

Further genes annotated to more specific terms (9):
Erc2 Rimbp2 Rims1 Pcdh17 Erc1 Rab3a Ctbp2 Rims2 Rims3

Identifier: GO:1990709
Synonyms: presynaptic active zone organisation
Parent terms: is a cellular component organization; part of synapse organization
Child terms with annotated genes: maintenance of presynaptic active zone structure (10); presynaptic active zone assembly (3)
